Organism: Danio rerio
Source: Gene Ontology annotations
Aspect: biological process
Evidence codes: IBA biological aspect of ancestor; IEA electronic annotation; ISS sequence or structural similarity

Genes annotated directly (1):
- tipin (timeless interacting protein): involved in, IEA; ISS

Genes annotated directly: involved in, IBA (4):
cdt1 mdc1 rad9a timeless

Further genes annotated to more specific terms (4):
rad17, znf830, ticrr, topbp1

GO term: DNA replication checkpoint signaling
A signal transduction process that contributes to a DNA replication checkpoint, that prevents the initiation of nuclear division until DNA replication is complete, thereby ensuring that progeny inherit a full complement of the genome.
Identifier: GO:0000076
Synonyms: DNA replication checkpoint; signal transduction involved in DNA replication checkpoint
Parent terms: is a DNA integrity checkpoint signaling
Child terms with annotated genes: mitotic DNA replication checkpoint signaling (4)
